Organism: Drosophila melanogaster
Source: FlyBase phenotype annotations (phenotypic class, or the anatomical structure affected)

Genes whose perturbation gives this phenotype (1):
- babo (baboon): babo<4> PMID:15659487

Phenotype: calyx of mushroom body
